dorsolateral TG part of the periaqueductal gray
Mus musculus, Enrichr library Allen Brain Atlas

Set type: genes expressed above or below the brain average in a brain structure
Resource: http://www.brain-map.org/

Up-regulated or higher (301):
Acmsd, Adam17, Adh4, Adra2b, Afp, Agrn, Aldh1l1, Aldoc, Angptl3, Anxa10, Arhgef1, Arhgef15, Arid1b, Arsj, Asl, Atp5pb, Atxn1, Auh, B3gat3, Bcl10, Bend6, Bex3, Bnc2, Brd1, Btn2a2,
C11ORF96, C12ORF73, C14ORF180, C15ORF48, C1ORF146, C2ORF50, Ca14, Cachd1, Ccdc92, Cd83, Cdc37l1, Cdc7, Cdh24, Cdk15, Cdkl1, Cer1, Chordc1, Chrna4, Cldn7, Clec4n, Clgn, Cln6, Clrn3, Col11a1, Col15a1,
Col16a1, Copg2, Cpeb2, Crebl2, Crebzf, Crlf2, Cstf2, Ctps1, Cubn, Cul4b, Cxcl2, Cxcl5, Cygb, Cysltr2, Dand5, Dcp2, Ddx4, Dgcr2, Disp1, Dmbx1, Dnaaf19, Dnajc27, Doc2a, Dsg4, Dync2li1,
Efcab7, Efhc1, Eif4ebp2, Eml2, Endod1, Epha8, Ephb1, Ergic2, Esrrb, FAM127C, Fam72a, Fam81b, Fam89a, Fbxo3, Fbxo9, Fcrl1, Ffar3, Flt3l, Fn3k, Fxyd3, Fyttd1, Gls2, Gpc5, Gpr101, Gpr20,
Gpr35, Gpt2, Gpx7, Gstcd, Gtf3c6, Heatr5a, Hexim2, Hjurp, Hnrnpa2b1, Hs6st2, Hsf4, Icmt, Igbp1, Igsf5, Il10, Il33, Inca1, Kbtbd3, Kif18b, Kif20a, Klhdc10, Klhl1, Klhl17, Krt15, Krt81,
Lef1, Lep, Lgi3, Llgl1, Lrr1, Lrrcc1, Lta4h, Ltbp3, Lypd6b, Lyplal1, Lyrm4, Mab21l1, Mageb5, Mak16, Map4k2, Mastl, Med1, Mpl, Mtrr, Mttp, Mylk4, Myo3b, Naglu, Nap1l2, Nat8l,
Nbas, Neurod4, Nkrf, Nmrk2, Nol7, Nova1, Npas1, Nrip2, Nsmaf, Ntaq1, Nudt6, Ogdhl, Olfm4, Opalin, Oprm1, Or10q1, OR13C8, Or2b11, Otof, Otx2, P2rx5, Pank2, Paqr5, Pbk, Pcdh18,
Pcdhb16, Pcdhga2, Pde6b, Pdk3, Pdp2, Pgm3, Phb1, Pigl, Pigo, Pik3r6, Pip5kl1, Pitx2, Pla2g4c, Plb1, Plscr5, Pnkd, Pnpla6, Pou4f1, Ppara, Ppie, Ppp1r27, Ppp3r2, Prss21, Prss41, Psd4,
Psmb9, Psmd5, Ptpn11, Qrfpr, Rab11a, Rab34, Rab3d, Rag2, Rasgrf2, Rbm41, Rcan2, Rdx, Rgs17, Ribc1, Ripk3, Rnase1, Rnase10, Rnd1, Rps8, Sack1d, Sars2, Sass6, Scamp3, Scgn, Sema3f,
Sipa1l2, Slc10a3, Slc12a2, Slc13a2, Slc17a6, Slc22a5, Slc25a43, Slc39a14, Slc5a12, Slc67a1, Slc8a3, Slco4c1, Slu7, Sncg, Sp1, Specc1, Spin4, Spink1, Sri, Srl, Srpk3, Stx16, Stxbp1, Syt2, Tac1,
Taf15, Tcerg1, Tcerg1l, Tcf7l2, Tfap2d, Tlcd2, Tmem154, Tmem163, Tmprss3, Tonsl, Traf4, Trim28, Trim66, Trip11, Trpm1, Tst, Ttn, Ttpa, Tubgcp3, Uap1l1, Ube2j1, Ubfd1, Ugdh, Ugt2a2, UGT2B28,
Unc5b, Usp8, Uts2r, Vamp1, Vamp4, Vamp5, Vgll2, Vhl, Vma12, Vwa5b2, Wdr73, Xrcc3, Zbtb11, Zcchc17, Zfp37, Zmiz2, ZNF175, ZNF189, ZNF23, ZNF358, ZNF395, ZNF566, ZNF606, ZNF648, ZNF726,
Zscan5b

Down-regulated or lower (300):
Abhd5, Acadm, Acsl4, Acvr1c, Adamdec1, Adamts7, Adamts8, Adi1, Agbl1, Alpk1, Amacr, Angpt2, Angpt4, Antxr2, Ap4m1, Apcs, Aplf, Arg1, Asb11, Atf3, Atp6v0a4, Avpr2, Bcl2l10, Bcl7c, Bpifc,
Brd3, Bspry, Btla, Btn1a1, Bub1, C11ORF84, C19ORF25, C4ORF51, C5ORF28, C7ORF31, Carm1, Ccdc122, Cchcr1, Ccl22, Cd28, Cdc42ep5, Cdca7, Cdkl4, Cenph, Cep152, Cep350, Chlsn, Cimap1c, Cinp, Cisd3,
Cldn19, Cldn22, Cln3, Cnksr2, Cntd1, Cntf, Col7a1, Cplx4, Cpne2, Cripto, Crtc2, Crybb1, Csf3, Ctsz, Ctxn2, Cxcl10, Cyb5rl, Cyp26b1, Dcbld1, Dera, Dhx40, Dio3, Crp, Dnaja4, Dnase2a,
Dtna, Egfl6, Egln3, Eif4enif1, Emcn, Eps8l3, Ermap, Ern1, F2, F9, Fabp6, Faim, Fars2, Fbn1, Fbxo48, Fbxo6, Fgd2, Fktn, Fmo5, Fndc3b, Frg1, Fuz, Fyco1, Gabra2, Galnt4,
Gask1b, Gcnt2, Gdf9, Gemin4, Get4, Gins3, Gja8, Gk5, Glce, Glrx2, Gpr151, Gtf2e2, Guca1a, Gucy2c, H2az2, Hao1, Hars2, Heatr6, Hes2, Hhat, Hivep3, Hk2, Hmgcs2, Hpse, Hrh4,
Hsd11b2, Hsd3b1, Hspb3, Htr3a, Hyal4, Il12rb2, Il20rb, Il2rb, Irx4, Jam2, Kcne2, Kcns2, Klhdc8b, Kmo, Krt24, Krt27, Krt31, Lclat1, Lcmt2, Ldlrad3, Lmod2, Lrrc18, Lrrc40, Lrrc58, Ltf,
Ly86, Lysmd3, Lyzl1, Magt1, Maml3, Man1c1, Map4k1, Matn1, Mboat1, Mettl22, Mfrp, Cblif, Miox, Mms22l, Mob1b, Morn3, Mpp4, Mpped2, Mrpl41, Ms4a1, Ms4a5, Mstn, Muc13, Muc6, Myh3,
Myoz1, Naa20, Ndst1, Nek5, Neu2, Nfu1, Nkain2, Nmu, Npy2r, Nsmce1, Nuak1, Nufip1, Nxn, Nxph2, Oas2, OR11L1, Or2v2, Or51f2, Or5i1, Osbpl1a, Otc, Otol1, P2ry10, Pafah2, Pdzk1ip1,
Ggt1, Pgm2, Pibf1, Pik3c2g, Pilrb1, Pkp2, Pla2g10, Pnma3, Pnrc2, Rbp4, Ppef2, Ppfia2, Prkaa2, Prkab1, Prnd, Proc, Prr16, Prss23, Rab3b, Rad51ap1, Rasl11b, Rbm44, Rbmx, Rcc1l, Rem2,
Retreg1, Rftn2, Rhod, Rnf144b, Rnf7, Rpia, Rpl7l1, Rspo2, Rtl4, Scml4, Sdcbp2, Sdr16c5, Serp1, SERPINA1, Sgca, Sgpp1, Sh2d1a, Shbg, Rfc1, Slc25a31, Slc35d2, Slc39a6, Slc45a2, Slc5a7, Slc68a1,
Slc6a19, Lat2, Smad2, Smyd4, Spag16, Spsb2, Stard13, Steap1, Stk26, Stk32a, Stk4, Stoml3, Stx2, Stxbp2, Syngr4, Tada2a, Tas2r142-ps5, Tbl1x, Tbx4, Tdrd3, Tlr6, Tm9sf1, Tmem101, Tmem114, Tmem237,
Tnfrsf8, Trib3, Tspan31, Tstd1, Ttll8, Ttr, Twf2, Ucp2, Ufsp1, Uhrf1, Vcl, Vil1, Xpa, Zbtb12, Zbtb22, Zbtb44, Zcchc9, Zdhhc6, Zfp296, Zfp41, Zfp474, Zfp672, ZNF362, ZNF446, Zranb3
